# su(Hw) (P08970) (part 2 of 2)

Organism: Drosophila melanogaster
Source: GTRD 18.06
Method: at least one ChIP-seq meta-cluster of the factor in the promoter, -1000 to +100 bp from the transcription start site

Bound genes, continued:
CG3163, asRNA:CR44053, CG13175, CG11791, GstE2, CG31793, CG31279, dnt, Sec71, tRNA:Tyr-GTA-1-4, Tm2, MESR6, Su(var)2-10, Hsp68, CNBP, QIL1, SC35, oc, CG8176, AP-2sigma, CG42500, CdGAPr, RpS8, a5, HSPC300,
tous, CG6195, CG33721, Iswi, Srp54k, lncRNA:CR45277, MTF-1, tRNA:Pro-AGG-1-4, Alr, dpr18, flw, pre-mod(mdg4)-O, mdu, lncRNA:CR45602, CG42493, Eh, Ugt36F1, Ppox, CG10431, Ptp61F, CG12708, Jheh3, Agpat4, CG17544, CG2211,
CG13594, CG10031, scramb1, asRNA:CR45951, Axs, CG17078, RhoGAPp190, CG13837, Fer1HCH, CG2225, CG7369, Dll, ArfGAP1, wun, Sox14, Trf4-1, CkIalpha, CG8389, tRNA:Lys-CTT-1-10, CG13891, CG1998, ERp44, CadN2, CCDC151, asRNA:CR43891,
IPIP, Oseg5, Alp6, CG13056, CG8677, ND-B14.5A, CG43759, CG32440, sick, CG9344, su(sable), mtgo, lute, CG15536, Cpsf73, jb, Sap-r, Kdm3, ng4, CG8519, lncRNA:CR43285, CG8026, lncRNA:CR45638, zfh1, CG8675,
Atg18b, SLO2, CG3739, fusl, CG11099, CG43679, Fur1, CG11523, bi, NK7.1, SPR, PAN3, insc, Enoph, Tsp42Ed, Syb, mRpS14, CG9062, CG14645, glob3, asRNA:CR44969, HP1c, asRNA:CR45175, lncRNA:CR44801, CG3548,
Polr2F, kmr, CG42716, osa, G9a, CG43737, Osi8, tRNA:Pro-CGG-2-1, Fkbp12, lncRNA:CR45284, Ten-a, tRNA:Leu-CAG-1-2, PCNA, NHP2, CstF64, Alk, trx, DIP2, Fer1, sli, Oat, Sec61alpha, atk, RpL38, CG5888,
lncRNA:CR43835, Hsc70-4, CG42512, oys, side-II, sim, tRNA:iMet-CAT-1-4, CG8611, Art3, Rrp5, mir-2497, lncRNA:CR43685, Zip89B, Got1, CG4806, lbk, CG9674, CG8188, Ugt303B2, Psf2, CG6424, DIP-eta, CG43191, CG13654, eIF4E1,
CG32264, lncRNA:CR44568, CG11044, RtcB, Pif1, Odc2, lncRNA:CR43983, Spc25, FBgn0035707, CG1468, CG14400, CG3638, zld, CG12974, CG31809, Nufip, nmdyn-D7, CG6695, MYPT-75D, eEFSec, Rab14, lncRNA:CR44714, crok, bves, srl,
CG30419, l(3)73Ah, Nnf1b, Pka-C3, Adgf-A, Setd3, SamDC, prt, NetA, SH3PX1, eIF3d1, SdhB, Rip11, FBgn0267912, CG34015, roq, mt:tRNA:Leu-TAA, CG14322, Actn3, snoRNA:U3:9B, CG9624, CG8230, CCT4, CG32407, FBgn0260388,
msl-1, CG3603, snoRNA:SC35-a, mir-4968, mthl10, lncRNA:CR46086, TTLL3A, aop, tinc, Ntan1, Vha55, snoRNA:Me28S-A2113, CG33912, Amt, CG6277, CG5758, CG43062, gol, nanos, CG14483, lncRNA:CR43992, CG12395, CG3918, nord, dikar,
CG42331, lncRNA:CR44530, CG34242, CG18508, mago, ro, Sirt1, l(2)05714, CG33932, CG14406, GXIVsPLA2, Pgk, CG1648, ArfGAP3, SpdS, CG14270, mt:tRNA:Cys-GCA, Ptp10D, Nup35, Vml, ema, CR45033, CG14968, coro, Trxr1,
MFS10, Drsl1, Diap2, Atat, CG42306, Dyrk2, abd-A, Npc2g, mub, CG7149, fs(1)Yb, CG6833, yem, form3, CG10126, InR, Pde8, CG18547, Nxf3, Ubqn, CG3040, lncRNA:CR45438, Dsor1, Eglp2, egg,
Rrp42, Ets65A, Calx, CG10962, lncRNA:CR43620, CG5388, Prosbeta5, CCT6, snoRNA:SC35-b, bru3, lab, CG4269, mt:tRNA:Ser-TGA, tzn, CG7049, CG2017, CG2310, CG7544, Aps, CG7011, GstD11, Reck, CG32369, Pxt, l(3)04053,
Snp, Nsf2, CG9107, alpha-Est2, CG8617, CG12355, Paip1, lilli, rumi, Mhc, CG8128, lncRNA:CR45624, LysS, CG33177, CG3061, Dys, CG32107, slmo, Mp, cindr, CG34279, lncRNA:CR44518, nod, cher, CG18095,
ics, CG6094, lncRNA:CR45005, lncRNA:CR44715, mys, Vha100-4, CG17361, CG5386, puf, CG11373, Remo, DnaJ-H, asRNA:CR44367, Men, Mes2, Acp76A, Fas2, tRNA:Arg-ACG-1-4, mamo, CG42559, ifc, kirre, Ggamma30A, CG14805, kel,
RacGAP84C, CG14253, Ire1, prage, dmrt93B, Usp12-46, raw, mRpS10, snoRNA:Psi28S-1232, Gbeta13F, nkd, lncRNA:CR45344, Gem2, CG4984, kcc, PIP5K59B, MED19, spri, pasi1, Clp, VhaM9.7-c, Pif1A, unc, kek6, asRNA:CR45131,
tapas, FBgn0082953, rempA, bug, lncRNA:Hsromega, CG11398, CG15404, Mapmodulin, Tbh, CG42353, mir-2280, Gdap2, CCT2, Sirup, Shab, heph, asRNA:CR45271, mlt, Lnk, CG7656, CG5697, Mob2, Cdc7, CG12391, lncRNA:CR44180,
lncRNA:CR44933, Cks30A, red, LysB, RN-tre, eyg, Phf7, fus, ATPsynO, mir-978, Gdh, MFS14, CG30010, CG11151, lncRNA:CR44302, CG42568, lncRNA:CR44726, CG32537, FBgn0264751, omd, Myd88, Spag1, eya, CG15449, bab2,
Prosbeta7, tRNA:Val-AAC-2-2, VhaAC39-2, c12.1, ITP, CG46320, GlcAT-S, Ube3a, Cpsf160, CG6023, bif, asRNA:CR44390, qsm, CG10936, tRNA:Trp-CCA-2-5, CG7903, CG13937, alphaTub84B, CG15754, Tis11, Np, Jupiter, CG12608, DIP-epsilon, Septin4,
Pepck1, Appl, CG7029, Pym, Asator, CG6154, Map205, Tret1-1, DAT, CG31922, CG32024, mars, TTLL12, psq, hth, lncRNA:CR34047, lncRNA:CR45758, CG3609, brp, CG5149, tweek, CG16739, CG7368, FBgn0019643, jp,
par-6, l(2)05287, CG14795, FBgn0003888, Pus1, Plp, Rpt4, CG17107, beta-Spec, mIF2, lncRNA:CR45937, mTor, lncRNA:CR43611, Tomosyn, lncRNA:CR46245, CG8001, Ing3, snRNA:U6:96Ac, unc79, CG8861, jigr1, CG2993, RpL30, eIF3b, ZAP3,
FBgn0022772, CG13501, Osi17, Wnt5, RpS15, Ptp4E, app, CG14853, Sbds, tRNA:Met-CAT-1-3, CG30467, tRNA:Tyr-GTA-1-5, CG7906, HmgZ, CG7881, CG14629, Rilpl, lncRNA:CR43644, Lpin, RnpS1, CG15629, Myb, CG8839, lama, Spt7,
Eogt, CG3104, nsl1, Cyp12b2, Nup153, hwt, CG2218, lncRNA:CR43431, CG8036, CG2059, Nab2, CG34033, PDCD-5, CG12056, PGRP-LA, CG8490, Cul6, wap, DCTN2-p50, X11L, mei-P26, Mrm2, CG7692, CG32795, lncRNA:CR44667,
Hrb87F, Dap160, lncRNA:CR44503, CG8187, CG32833, Khc, Spn77Bb, Vm32E, CG7518, tRNA:Leu-AAG-1-2, lncRNA:CR44895, mir-3643, mir-986, Gld, CG45218, Ccz1, CG32409, krimp, lncRNA:CR44762, CG43315, tRNA:His-GTG-1-5, CG44355, yrt, mt:tRNA:Tyr-GTA, Mgat1,
CG33017, lncRNA:CR44068, Eaat1, Atox1, CG33632, CG3862, CG15025, Spase22-23, SREBP, Mondo, CG33170, Saf-B, para, Tsp66E, CG12744, caup, Rpn10, mon2, lncRNA:CR45267, lncRNA:CR45183, tRNA:Glu-CTC-2-2, Chrac-16, CG2736, Gli, CG43070,
Exn, CG8547, lncRNA:CR44559, T48, lncRNA:CR44103, Shrm, Usp16-45, bero, CG4238, fy, Snx27, snoRNA:Psi28S-1180, AkhR, fs(1)h, lncRNA:CR42719, Dpm1, alphaSnap, CG42833, CG12576, CG10738, ct, Mtap, CG13893, fest, CG30349,
svp, CG13531, RpL27A, lncRNA:CR45354, Eglp1, lncRNA:CR43608, cyst, CG8155, asRNA:CR45141, CG30089, CG32071, cv-2, ocm, Drsl5, Mpcp2, MCTS1, CG8087, ATPsynB, Sar1, CG9920, EMC5, CG18528, mt:ATPase6, lncRNA:CR44889, lncRNA:CR44717,
mthl14, asRNA:CR42254, lok, CG33775, SCaMC, Nna1, viaf, CG9008, IRSp53, CG9459, CG15747, betaTub97EF, sosie, DptA, Hel89B, Cul1, CG8635, snoRNA:Me28S-U3344a, Ugt36A1, Tmem43, stmA, FBgn0265434, Scp2, meep, bon,
CG6497, CG14810, DnaJ-1, CG5535, CG18170, CG10177, lncRNA:CR44763, Fmo-2, asRNA:CR45000, CkIIalpha-i3, CG13707, Drak, Gfat2, mor, Obp50e, lncRNA:CR43718, hiw, CG46315, CG15628, mud, tok, CG7694, opa, Gga, FucTC,
ng1, CG34355, cv-c, Doa, lncRNA:CR43950, Kr-h1, mir-133, CG3085, bdg, CG11034, Mcr, snoRNA:Psi28S-1153, Dolk, lncRNA:CR44276, cerv, lncRNA:CR44780, lncRNA:CR45571, snRNP-U1-70K, Tsp96F, CG10019, Boot, CG3308, CG33914, ced-6, CG9300,
CG13248, spz, mRpL13, lncRNA:CR44206, stx, Bdp1, Rab30, CG12826, CG10631, Cpn, Cln7, CG33672, DPCoAC, CG3226, Rpt6, Pk34A, bun, CG13005, CG9328, pdgy, Rho1, yl, CG43693, eas, Rpt6R,
CG30369, Tl, Csp, CG14194, Rpn1, Rnp4F, sba, Cyp6a8, Arp1, norpA, CG15209, lncRNA:CR45509, CG8089, dmt, CG7715, Dh44, Mocs1, CG9098, RpS30, Tehao, Ptth, CG11961, Fancl, CG17145, p24-1,
bora, tmod, RecQ5, cn, ras, Mmp1, Gmppb, CG7848, pre-mod(mdg4)-L, CG11456, CG3009, Mlc-c, lncRNA:CR44551, lncRNA:CR44448, TfIIS, CG13689, CG6845, ERR, l(3)neo38, FBgn0086052, lectin-28C, CG5902, hppy, CG34290, l(1)G0004,
tRNA:Asn-GTT-1-10, FBgn0038341, eIF3f1, BOD1, CG42663, nrv1, tRNA:Ala-CGC-1-1, CG11444, CG3777, SmD3, for, tRNA:Thr-AGT-1-1, capu, grsm, CanB, MTA1-like, Cypl, CG42232, jing, wcy, RluA-2, S6KL, Galk, snRNA:U2:34ABc, lncRNA:CR43459,
simj, CG8202, eRF3, Strip, CG15482, santa-maria, RpL17, CG42869, CG10581, Galphas, CG4293, Socs16D, srp, CG46301, CheB93b, Atxn7, CG31705, alc, CG34284, Polr2H, tRNA:Ala-CGC-1-2, CG7791, Tim17b1, CG42268, asRNA:bsAS,
Su(dx), Aldh7A1, lncRNA:CR45805, wech, Ctl2, NTPase, lncRNA:CR43256, PVRAP, CG43348, CG15657, Obsc, snoRNA:Or-aca4, asRNA:CR45928, CYLD, lncRNA:CR44506, lncRNA:CR45587, CG45088, CG13339, CDase, CG2938, BTBD9, CG43090, CG5510, DCTN5-p25, vir-1,
IP3K1, CG1146, shf, Gycbeta100B, lncRNA:CR45639, dgo, Ubi-p63E, Pi3K21B, tRNA:Leu-TAG-1-2, Ku80, tipE, MCU, lncRNA:CR40172, Rdl, Cht2, eIF5, Archease, CG8620, Sik3, car, eIF2alpha, gudu, CG43886, Sema2b, CG33203,
Gnpat, lncRNA:CR44219, FBgn0086036, Bet3, Naa15-16, CG5455, lncRNA:CR45542, ave, CG8298, CG8086, NAT1, lncRNA:CR45340, CG10257, CG42336, Ac13E, lncRNA:CR45381, Rpn6, CG12237, lmgB, l(3)psg2, CG9213, CG15515, Regnase-1, CG8613, lncRNA:CR44526,
CG3764, Dsp1, Mppe, Sarm, CG15200, shep, mt:ATPase8, CG17734, PrBP, Ran, CG32161, mRpL53, Hers, CG9399, asRNA:CR44653, Inos, Nlg4, Uba1, Mtpalpha, tRNA:His-GTG-2-1Psi, Jon44E, CG32486, tRNA:Thr-CGT-1-3, cnn, mir-303,
Best2, Coq2, FeCH, Orai, SKIP, Gyf, Cont, tow, CG33941, CG17230, dpr4, e(y)3, DIP-theta, Ir11a, aPKC, CG5877, Ppt2, Arfip, KP78a, CG5611, Esyt2, Chmp1, BBS1, CG45263, Acadvl,
Rab6, CG11247, tRNA:Ala-TGC-1-1, Rbp9, Syn2, inv, RhoGDI, Mical, Pep, CG13045, lncRNA:CR46008, Mst36Fa, FBgn0039177, CG7227, mei-W68, CG9988, COX8, H, CG3625, Jheh1, CG5805, Col4a1, Tpi, CG42711, CG3008,
CG7248, Targ1, Lrrk, egr, asRNA:CR43833, CG31778, RagC-D, CG42680, CG14478, pbl, CG43102, Pal1, CG8173, Cerk, Idh3b, Srp9, FBgn0265186, CG9356, Vlet, CG8468, asRNA:CR45479, CG31145, Lasp, CG6726, snoRNA:Psi28S-3327a,
tRNA:Asp-GTC-2-1, Pop1, eg, Mctp, Jasper, Vps35, CG33679, CG8661, ATPsynF, MED28, CG10433, DEF8, CG42637, c(3)G, Tes, CG2972, CG14989, tRNA:Thr-AGT-1-4, mir-8, RpL37A, CG14563, CG11125, Cmpk, jim, snoRNA:Psi18S-1347a,
Eb1, pan, asRNA:CR45485, CG4080, DCX-EMAP, wrm1, CG44405, CG6638, cue, AstA-R1, FBgn0037417, CG12986, nAChRalpha7, CG14408, FBgn0025683, Hmt4-20, Dp, snRNA:U5:34A, AANATL7, etaTry, btd, CG13692, spir, CG31998, CG32445,
Or59a, CG7408, Nop17l, Idi, Aldh, CG7914, trol, msl-3, Secp43, Syx13, pre-mod(mdg4)-T, Nedd8, mthl2, Meics, Sting, CG31928, Tasp1, Ilp5, CG42542, put, CG14990, Patronin, snoRNA:229, Shmt, CG42658,
tRNA:Leu-AAG-1-3, pyr, PsGEF, CG7523, IleRS, CG4462, Tsr1, mldr, Sec22, CG4360, Lim1, cpo, Unr, CG7810, Xport-B, CG15465, CG9837, Ktl, Pka-C1, Rlip, lncRNA:CR45255, tgo, Xport-A, Ptpmeg2, trr,
B4, TfIIFbeta, CG32812, Nf-YB, Obp18a, CG34132, asl, BCL7-like, Nup58, Spred, Mau2, RanBPM, mthl3, CG6465, COX5B, sowah, FBgn0259700, Larp4B, Stat92E, CG6013, p38b, st, CG12075, asRNA:CR45121, Tak1,
PAN2, Su(H), CG1628, Cnx99A, C1GalTA, Rbf2, SecS, Ipp, Gpat4, Dyb, Pfas, Mrp4, CG18754, pnt, ATPsyndelta, CG12290, CG13117, FBgn0264816, CG11109, Edg84A, Prx5, lncRNA:CR45965, mask, CheA56a, Akt,
lncRNA:noe, CG2790, asRNA:CR44019, Hus1-like, Galphao, lncRNA:CR46075, Sms, SMC1, CG7824, Xxylt, Trl, dpr6, CG5087, lncRNA:CR44871, OstDelta, CG7326, CG12643, Spn, Cpr67Fb, COX6B, mfrn, sd, Sox21b, crp, CG42740,
CG13293, LanB2, CG4611, lncRNA:CR45249, Gen, rtv, FBgn0263039, Vmat, Ltn1, Ufc1, a6, CG34327, Prm, CG13334, Atx2, lncRNA:CR44613, lncRNA:CR42858, mxt, Prp18, lncRNA:CR45364, CG13066, hang, nrv3, tRNA:Pro-TGG-1-4, CG33155,
CG14610, vari, MFS15, pnut, CG17760, Rab26, snRNA:U2:38ABb, CG31626, P5CDh1, eIF1, vimar, Ehbp1, CalpA, Graf, CG5937, bcn92, wg, GstE10, CG15529, REG, CG10283, Sqor, CG33673, CG14200, Akap200,
snoRNA:Or-aca5, imd, Ilk, Brca2, sdt, sog, dbr, lncRNA:CR45035, CG11413, CG30503, Trpm, lncRNA:CR44208, snoRNA:Psi18S-1275, Mcm2, wit, CG6073, P58IPK, CG2004, CG2082, CG6163, CG9449, spag, Tsp47F, lncRNA:CR44587, solo,
mt:tRNA:Asp-GTC, CG6051, lncRNA:CR44423, sncRNA:641, CG1239, CG6602, dve, lncRNA:CR44939, Ubc6, CG5953, whd, Xrp1, SPoCk, Mip, CG7536, lncRNA:CR45537, PIG-C, tRNA:Arg-ACG-1-9, puml, Nadk1a, en, Atpalpha, fl(2)d, lncRNA:CR32553, scaRNA:MeU5-C46,
fbl, sn, kat-60L1, Sfp24C1, Adar, Srg3, Pvr, Pldn, mir-979, FBgn0263740, RhoGAP19D, Nhe3, tRNA:His-GTG-1-3, Nuf2, nop5, CG4714, Fmr1, Alg9, Pi3K92E, tRNA:Val-CAC-1-1, CG13996, snRNA:U1:82Eb, Nha1, Frq2, Sumo,
Sfxn2, RabGGTa, CG13077, ben, Hem, Acbp3, SkpA, caps, Mvd, ast, CG14220, CG9664, Atg13, Fib, lace, Dab, Acsx2, CG4617, Neb-cGP, eIF4G2, mRpL40, wake, CG14947, Vinc, CG5273,
mfr, tub, Zip99C, xit, AdamTS-B, FBgn0050497, Slc45-1, lncRNA:CR45719, Klp10A, CG10466, CG13585, CG2217, rut, Rtca, CG33307, CG5757, CG8414, drongo, Marf1, CG30414, CHES-1-like, CG7991, CG15120, Oatp33Ea, lncRNA:CR44366,
CG32206, osp, Ziz, lncRNA:CR45254, Mettl5, PheRS-m, Rim2, CG30015, Cp19, spg, lncRNA:CR44440, Naa20A, svr, CG30022, CG6959, CG31038, Pgls, Pvf3, Bre1, lncRNA:CR43907, Prosbeta2R1, a10, Apc, Irk3, lncRNA:CR45223,
lncRNA:CR44281, pre-mod(mdg4)-Z, gish, Eip75B, nAChRbeta3, Tb, CG11362, fs(1)Ya, CG7168, Sap47, lncRNA:CR46009, r2d2, DnaJ-60, CG6565, CG10803, CG6191, disco-r, Tlk, MFS16, rau, inaD, del, jumu, Yeti, CG31810,
Ada2b, Cdc42, CG17065, Ubr1, mgl, CG33626, tRNA:Cys-GCA-1-3, Lcp9, sals, CG17327, Dlic, Pat1, rho-7, lin, Ras64B, CG31075, Spn31A, qtc, CG15614, Idgf2, beat-VI, sqh, Adgf-A2, Fer3, Oda,
CG4860, Cortactin, RhoL, Mvl, chrb, sni, Pvf1, stwl, CG6707, Alg1, CG10602, dap, MED27, gce, RpL32, CG7707, Nap1, Syx16, rho-6, Arl4, smo, Frl, CG7430, corn, Actn,
CG30159, dan, Jon74E, sdk, wac, MsrA, ND-49L, side-IV, Arf1, nemy, glec, par-1, CG14411, pre-mod(mdg4)-I, Pph13, Nckx30C, CG33228, TM9SF3, Tsp86D, CG15814, drk, FBgn0259704, lncRNA:CR43148, RpS3, CG42340,
RAF2, Tdrd3, CG13398, CG5235, luna, Plc21C, CG17625, CG31674, CG4278, lncRNA:CR43498, lncRNA:CR44556, nub, dally, COX4, CG8950, acs, swm, aus, Cdk7, Toll-7, CG2811, CG4119, CG5790, wrm2, Cyp4d14,
CG32533, Dhc36C, CG4467, eIF2A, CR46232, CG45080, Lrr47, Ahcy, Set2, tRNA:Gly-GCC-1-2, Dnah3, Gclm, brn, Tsen34, CG11050, trbl, Eaf, croc, wrd, Vha36-1, Caf1-180, Cib2, CG4294, CG42402, lncRNA:CR44761,
Ssl1, hdm, CG31522, CG9114, CG43736, CG12828, CG34459, CG4459, CG13907, bic, SP1173, CaMKII, CG33500, CG12104, BthD, tRNA:Tyr-GTA-1-7, lncRNA:roX1, Sp1, Nup98-96, HDAC1, obe, lncRNA:CR44092, Fs(2)Ket, EcR, yin,
e(y)2b, snRNA:U5:63BC, tRNA:Lys-CTT-1-12, CG13088, Nacalpha, snoRNA:Psi28S-3342, Ric, hfw, Aatf, CG3919, CG9626, CG33770, CG14401, CG10254, FBgn0034496, Lac, RhoGAP54D, CG46319, Usp47, GNBP-like3, Ubc2, Mnr, lncRNA:CR45627, VhaM9.7-b, cib,
pot, lncRNA:CR44831, CG14237, udd, spz6, CG8785, rg, ari-1, wmd, CG31546, HGTX, CG13917, SK, CG8679, CG18420, Sgt1, NaPi-III, mthl9, CG3726, CG31098, AIMP1, Cip4, Capr, CG42649, asRNA:CR44962,
shn, Pxn, CG11608, dlp, CG3168, RpL23, lectin-37Da, L2HGDH, Klp64D, CG31224, cyp33, Crtc, RpS28b, Sc2, lncRNA:CR44185, snf, TfIIA-S, CG8838, CG6426, Mcad, CG44286, Prosbeta1, ey, Top1, CG13575,
CG11779, lncRNA:CR43753, Mec2, CG17002, snRNA:U4:39B, kek5, asRNA:CR44045, tei, ab, sff, GstD7, Pgant4, Nt5c, Pex11c, CG13896, lncRNA:CR44573, Creld, PIG-T, CG45085, dpr2, vas, CG11964, mthl1, CG11454, Ir48c,
sky, dup, awd, CG9304, SCCRO3, lncRNA:CR44702, Duba, pre-mod(mdg4)-G, lncRNA:CR44999, Alh, Atg3, snRNA:U2:38ABa, Got2, CG31516, blot, pths, CG4945, tRNA:Gly-GCC-1-3, eff, GstD1, lncRNA:TS1, CG4678, CG6885, armi, ca,
tRNA:Tyr-GTA-1-8, snRNA:U5:38ABb, CG9932, asRNA:CR45104, Orc4, Hsp110, asRNA:CR42871, CG18418, unc-119, kibra, CG12849, CG42788, lncRNA:CR44648, CG17224, Dp1, blanks, NFAT, CG2608, Idgf5, CG4669, mt:tRNA:Gly-TCC, Drice, Drep2, CG18599, CG10089,
Rab32, CG4565, LysRS, Egfr, OtopLc, Mur11Da, CG34253, asRNA:CR44806, Calr, mRF1, Scsalpha1, IP3K2, CG15027, CG5961, CG13751, Mnn1, Nepl4, CG42538, CG33093, PolA2, Pax, FBgn0265625, Rme-8, FBgn0261014, CG42404,
CG13003, CycB, asRNA:CR43467, Sf3b2, MsR2, Nost, GABA-B-R3, CG43707, ng2, Tim9b, Fuca, kst, Sec61beta, CG14621, mir-4949, PI31, Polr3C, LpR2, dco, asRNA:CR44114, Gyc88E, lncRNA:CR45474, CG15533, step, Lrp4,
CG18661, CG43844, RpL7, Su(var)2-HP2, CG11089, tRNA:Ile-TAT-1-2, CG15279, CG14852, Clc, jvl, CG15537, CG42374, Ttc7, tRNA:Ser-TGA-2-1, CG17746, CG34054, CG7884, Rab7, CG4666, CtsL1, BEAF-32, Mtmr6, CG7182, phr, SLIRP2,
mbl, phr6-4, alt, FBgn0265180, CG13458, Mtl, scu, fax, unc-4, CG10332, metro, YME1L, Src64B, RhoGEF2, Fem-1, asRNA:CR46262, fra, Hsp60A, betaTub56D, 14-3-3epsilon, Cals, CG44837, salm, sncRNA:157, CG7886,
Max, lncRNA:CR43985, Ndae1, CG14971, SppL, stg, beat-Ia, Smr, Pyroxd1, mir-210, La, CG43954, SoxN, pdm3, CG5681, twit, Cyfip, Sse, snoRNA:Dek-a, CG5439, tRNA:Ser-AGA-2-4, Afg3l2, Srrm1, Axn, tRNA:Gly-TCC-1-4,
rib, lncRNA:CR45737, CG17266, Herp, cpx, Rgl, Cdc6, Rift, Mekk1, tRNA:Leu-TAG-1-1, otp, Pfk, tRNA:Trp-CCA-2-6, lncRNA:CR45120, Tmtc2, lncRNA:CR45710, CG34417, pico, Setx, nxf4, Idgf6, CG1774, Liprin-alpha, Polr1B, CG7457,
CG43795, pre-mod(mdg4)-B, tRNA:Asn-GTT-1-6, CG14743, CG14762, CG34347, FBgn0030170, VAChT, CG15024, PlexB, lbe, vn, CG2875, RpS21, CG14635, asRNA:CR44704, S, tRNA:Glu-CTC-2-3, CG13312, ck, Hipk, fru, Pms2, Kdm5, Chd64,
Naa40, GstD5, CG9776, Acyp, CG1304, moi, Aprt, Mgstl, CG9853, CG15594, asRNA:CR45874, CycG, CG12065, Adf1, Sema5c, CG6891, CG15019, tko, asRNA:CR45623, Rsbp15, emc, amx, CG15674, CG8837, Rbfox1,
sty, levy, shot, alpha-Est1, CG5554, Dhpr, CG12128, Dhit, Traf4, CG42747, CG31213, CG5292, waw, Raf, Gp210, CG18259, ReepB, CG43167, RhoGAP71E, CG6153, Cka, Drat, Sulf1, Epp, Hakai,
Rtel1, peng, CG11885, CG14135, lncRNA:CR43130, MED25, Dic1, Ythdc1, Sem1, CG10947, Swip-1, Rsod, CG14223, FBgn0038421, tRNA:Arg-CCT-1-3, CG9590, Gp93, CG3294, ttk, Rm62, CG18809, Non1, lncRNA:CR46336, CG8814, fiz,
mir-2493, CG10479, bnl, CG7460, Gnpnat, Poxm, lncRNA:CR44727, P5cr-2, CG33099, E5, ND-B22, MrgBP, PGRP-LF, Pp2B-14D, Polr1D, CG12054, Tmem131, MFS3, Gyc76C, Pif1B, RpS14b, gw, Ufl1, boi, lncRNA:CR44369,
Naxe, Pli, obst-G, CG2150, Galphai, Tk, Ask1, CG9427, wb, fal, CG42806, CG15445, CG30271, INPP5E, lncRNA:CR45339, CG12851, CG13228, AP-2alpha, sug, asRNA:CR45009, CG9175, mir-9384, SerT, CG6785, bbg,
mEFTs, CG5478, Rabex-5, Dpit47, asRNA:CR44124, CG43089, kay, lost, CG1074, CG2321, CG7968, Oga, primo-1, arr, shakB, alpha-Man-IIb, smash, Rala, w, Efa6, Nf-YC, CG33494, lncRNA:CR44813, CG14609, lola,
lncRNA:CR45808, zpg, Sox102F, pre-mod(mdg4)-AA, Indy, CG1910, CG30466, Mms19, Snoo, CG7627, Phs, CG34316, mbt, tsr, msn, ChAT, FBgn0027885, CG3253, Asap
